DISEASES Text-mining Gene-Disease Association Evidence Scores
Organism: Homo sapiens
Source: Harmonizome
gene-disease co-occurrence scores from text-mining biomedical abstracts

suprasellar meningioma: TSHB, TRH, KLK3, POMC
hyperglobulinemic purpura: HSPG2, CD79A
lymphoplasmacyte-rich meningioma: PGM1, CD163, MIB1, ALK, CD68, PGR
plasmacytic leukemia: FUT2, SH2D1A, LCK
epidermolytic acanthoma: KRT1, CABIN1
boomerang dysplasia: FLNB, DNM2, FLNA, ITGA2
  OMIM mapping confirmed by DO. [SN]. (Human Disease Ontology, DOID_0050680)
gastric gastrinoma: GAST, ENO2
mechanical ectropion: CD34
acute endophthalmitis: ARHGEF16, IVD, C4A, C5AR1, VEGFA, DECR1
hairy tongue: GLYAT, EGFR
bladder tuberculosis: SLC35A2
  An urogenital tuberculosis that is located_in urinary bladder, which results in fibrosis of bladder wall muscles. (Human Disease Ontology, DOID_754)
neuronitis: CD4
splenic tuberculosis: KRT19, GRP, ADA, CD4, IL2
  An abdominal tuberculosis that results_in formation of granulomas or abscesses located_in spleen. (Human Disease Ontology, DOID_9305)
jejunal somatostatinoma: SST
testicular gonadoblastoma: BCAM, WT1, ALPG, ALPP, ALPL
intracranial abscess: PATE1, LATS2, BIN1, LIG3, ERAS, CRP
labyrinthine dysfunction: NCS1, S100B
oculoglandular tularemia: GOT1, GOT2, CRP
  A tularemia that results_in inflammation of eye and swelling of lymph glands in front of the ear. (Human Disease Ontology, DOID_13226)
intravascular fasciitis: CALD1, HBA1, HBA2, CD34, ALK
radial neuropathy: GSN, NOTCH1
schneiderian carcinoma: CRTC1, MAML2, KRT18, KRT5
uremic neuropathy: TKT, PTH, B2M, ALPG, ALPP, ALPL
vulvar leiomyosarcoma: PTPRC, MKI67, F8, TP53, AR, ESR1
cerebellar angioblastoma: WT1
vesiculitis: SEMG1, GP2, CXCL8, ALB
colon lymphoma: CD22, MSH6, CD7, CD19, HLA-C, SMUG1
sphenoid sinusitis: NT5C2, SLC25A16, GJB6, GOLPH3, PGRMC1, AVP
  A sinusitis which involves infection of sphenoid sinuses that causes pain or pressure behind the eyes, but often refers to the vertex of the head. (Human Disease Ontology, DOID_10794)
acute dacryoadenitis: CRP
prostatic cyst: ACP3
pancreas lymphoma: ACE
